Gene set: GOMF_PROTEIN_CONTAINING_COMPLEX_DESTABILIZING_ACTIVITY
Species: Homo sapiens
Database: MSigDB 2026.2.Hs, GO molecular function
Description: protein-containing complex destabilizing activity
Exact source: GO:0140776

Members (20):
- MPO (myeloperoxidase)
- DSTN (destrin, actin depolymerizing factor)
- VPS4A (vacuolar protein sorting 4 homolog A)
- CLPB (ClpB family mitochondrial disaggregase)
- FIGNL2 (fidgetin like 2)
- NOTUM (notum, palmitoleoyl-protein carboxylesterase)
- KATNAL1 (katanin catalytic subunit A1 like 1)
- KATNAL2 (katanin catalytic subunit A1 like 2)
- FIGNL1 (fidgetin like 1)
- DRC11L (dynein regulatory complex subunit 11 like)
- HSPA1B (heat shock protein family A (Hsp70) member 1B)
- HSPA8 (heat shock protein family A (Hsp70) member 8)
- FIGN (fidgetin, microtubule severing factor)
- NSF (N-ethylmaleimide sensitive factor, vesicle fusing ATPase)
- SPAST (spastin)
- HSPA1A (heat shock protein family A (Hsp70) member 1A)
- CFL1 (cofilin 1)
- DRC11 (dynein regulatory complex subunit 11)
- KATNA1 (katanin catalytic subunit A1)
- PCSK1N (proprotein convertase subtilisin/kexin type 1 inhibitor)
